Disease: syndromic microphthalmia 9
Species: Rattus norvegicus
Database: Alliance of Genome Resources disease annotations
Description: A syndromic microphthalmia characterized by bilateral clinical anophthalmia, pulmonary hypoplasia or aplasia, cardiac malformations, and diaphragmatic defects that has material basis in homozygous or compound heterozygous mutation in the STRA6 gene on chromosome 15q24.1.
Identifier: DOID:0111807
Synonyms: anophthalmia/microphthalmia and pulmonary hypoplasia; anophthalmia-pulmonary hypoplasia syndrome; Anophthalmia with Pulmonary Hypoplasia; clinical anophthalmia mild facial dysmorphism lung heart and diaphragm malformations; clinical anophthalmia with mild facial dysmorphism and variable malformations of the lung, heart, and diaphragm; ISOLATED ANOPHTHALMIA-MICROPHTHALMIA SYNDROME
Parent terms: is a autosomal recessive disease; is a syndromic microphthalmia; is a lung disease; is a Anophthalmia
Evidence codes: IEA electronic annotation

Associated genes (1):
- Stra6 (signaling receptor and transporter of retinol STRA6): implicated via orthology, IEA based on STRA6 (Hsa), stra6 (Dre)
